Ethylene Oxide
Homo sapiens, Harmonizome dataset CTD Gene-Chemical Interactions

Link: http://ctdbase.org/detail.go?type=chem&acc=D005027
Set type: chemical
Association: gene-chemical associations by manual literature curation
Measurement: association by literature curation

Genes (10):
- CASP3 (caspase 3)
- MPG (N-methylpurine DNA glycosylase)
- CYP2E1 (cytochrome P450 family 2 subfamily E member 1)
- APEX1 (apurinic/apyrimidinic endodeoxyribonuclease 1)
- OGG1 (8-oxoguanine DNA glycosylase)
- GSTT1 (glutathione S-transferase theta 1)
- KRAS (KRas proto-oncogene, GTPase)
- POLB (DNA polymerase beta)
- XRCC3 (X-ray repair cross complementing 3)
- EPHX1 (epoxide hydrolase 1)
